Organism: Mus musculus
Source: Enrichr library Azimuth 2023
Set type: marker genes of a cell type
Resource: https://azimuth.hubmapconsortium.org/

Genes (9):
Sst, Grin3a, Rgs6, Rspo3, Nr4a2, Gabrg1, Th, Galntl6, Nxph1

Set: Mouse Motor Cortex-cluster-Sst+ Th+ GABAergic Neuron 2
